Gene set: ada
Organism: Homo sapiens
Source: Harmonizome dataset GeneRIF Biological Term Annotations
Set type: biological term
Association: gene-biological term associations from literature-supported statements describing functions of genes
Measurement: association by literature curation
adenosine deaminase. This gene encodes an enzyme that catalyzes the hydrolysis of adenosine to inosine. Various mutations have been described for this gene and have been linked to human diseases. Deficiency in this enzyme causes a form of severe combined immunodeficiency disease (SCID), in which there is dysfunction of both B and T lymphocytes with impaired cellular immunity and decreased production of immunoglobulins, whereas elevated levels of this enzyme have been associated with congenital hemolytic anemia. [provided by RefSeq, Jul 2008] (NCBI Entrez Gene Database, 100)

Genes (14):
INHA, ADORA2A, ACP1, DCK, TP63, DPP4, CTNNB1, ADORA1, ADK, ADAR, ADA, ADARB1, TNF, WNT1
